Organism: Homo sapiens
Source: miEAA, GO Annotations indirect mature

microRNAs (17):
hsa-miR-124-3p, hsa-let-7d-5p, hsa-miR-1324, hsa-miR-4460, hsa-miR-3972, hsa-miR-203b-5p, hsa-miR-6718-5p, hsa-miR-4727-3p, hsa-miR-935, hsa-miR-16-5p, hsa-miR-656-5p, hsa-miR-140-5p, hsa-miR-6501-5p, hsa-miR-1202, hsa-miR-196a-5p, hsa-miR-5006-5p, hsa-miR-376a-2-5p

microRNA set: enzyme-directed rRNA pseudouridine synthesis (GO:0000455)
